Organism: Bos taurus
Source: Gene Ontology annotations
Aspect: biological process
Evidence codes: IEA electronic annotation; ISS sequence or structural similarity

Genes annotated directly (1):
- KANK2 (KN motif and ankyrin repeat domains 2): involved in, ISS; IEA

Further genes annotated to more specific terms (60):
NPHS1, ROBO2, MTSS1, CD34, SALL1, UMOD, EDNRA, GREM1, HEYL, PAX2, TCF21, SMAD1, BMP4, FOXJ1, PTPRO, NOTCH1, CRLF1, FOXC1, JAG1, ARG2, SMAD2, A0AAF6ZDH4, CITED1, SIX2, IRX1,
KLHL3, GPC3, HOXA11, PKD1, OSR1, IRX3, TGFB1, LGR4, CALB1, WNK4, GATA3, POU3F3, TMEM59L, SIX1, DLL1, SMO, NOTCH2, HES1, SMAD3, NOG, WT1, SMAD5, CER1, HS3ST3A1, SMAD7,
HS3ST3B1, BMP7, MEF2C, IRX2, EPCAM, EDN1, PROM1, FGF2, PECAM1, FGF1

GO term: kidney epithelium development
The process whose specific outcome is the progression of an epithelium in the kidney over time, from its formation to the mature structure. An epithelium is a tissue that covers the internal or external surfaces of an anatomical structure.
Identifier: GO:0072073
Parent terms: is a epithelium development; part of kidney development
Child terms with annotated genes: nephron epithelium development (46); renal vesicle development (5); mesonephric epithelium development (34); nephric duct development (4); metanephric epithelium development (9)
